Organism: Homo sapiens
Source: DGIdb

Targets (5):
- FGFR4 (fibroblast growth factor receptor 4): inhibitor; GuideToPharmacology
- FGFR3 (fibroblast growth factor receptor 3): inhibitor; GuideToPharmacology
- ACVR1 (activin A receptor type 1): inhibitor; GuideToPharmacology
- FGFR1 (fibroblast growth factor receptor 1): inhibitor; GuideToPharmacology
- FGFR2 (fibroblast growth factor receptor 2): inhibitor; GuideToPharmacology

Compound: COMPOUND 7 [NGUYEN ET AL., 2023]
